Organism: Homo sapiens
Source: Probes & Drugs

Targets (19):
- CA3 (carbonic anhydrase 3): inhibitor; drug target
- CA7 (carbonic anhydrase 7): biochemical pActivity 8.22
- MTCA2: biochemical pActivity 6.18
- CA2 (carbonic anhydrase 2): biochemical pActivity 8.05
- CA5A (carbonic anhydrase 5A): biochemical pActivity 7.09
- CA12 (carbonic anhydrase 12): biochemical pActivity 7.25
- NCE103: biochemical pActivity 5.99
- CA6 (carbonic anhydrase 6): biochemical pActivity 6.87
- 1272966: biochemical pActivity 6.58
- MTCA1: biochemical pActivity 5.29
- CA4 (carbonic anhydrase 4): biochemical pActivity 7.02
- CA5B (carbonic anhydrase 5B): biochemical pActivity 7.04
- CA13 (carbonic anhydrase 13): biochemical pActivity 5.84
- CA9 (carbonic anhydrase 9): biochemical pActivity 7.37
- CA15: biochemical pActivity 7.19
- CA: biochemical pActivity 7.34; cellular pActivity 7.34
- CA1 (carbonic anhydrase 1): biochemical pActivity 6.43
- CA14 (carbonic anhydrase 14): biochemical pActivity 5.81
- OPRK1 (opioid receptor kappa 1): biochemical pActivity 4.68

Compound: SULTHIAME
